# WRNIP1

Organism: Homo sapiens
Source: miEAA, NPInter mature

microRNAs (107):
hsa-miR-1202 hsa-miR-1261 hsa-miR-1284 hsa-miR-129-2-3p hsa-miR-1299 hsa-miR-1303 hsa-miR-130a-3p hsa-miR-1323 hsa-miR-135a-5p hsa-miR-135b-3p hsa-miR-139-3p hsa-miR-145-3p hsa-miR-146a-3p hsa-miR-146b-3p hsa-miR-148b-3p hsa-miR-154-3p hsa-miR-155-3p hsa-miR-183-3p hsa-miR-186-3p hsa-miR-1912-3p hsa-miR-192-3p hsa-miR-200a-3p hsa-miR-200b-3p hsa-miR-200c-3p hsa-miR-203a-3p
hsa-miR-2115-3p hsa-miR-215-5p hsa-miR-22-3p hsa-miR-224-3p hsa-miR-25-3p hsa-miR-27a-3p hsa-miR-27b-3p hsa-miR-302a-3p hsa-miR-302c-3p hsa-miR-302d-3p hsa-miR-3117-3p hsa-miR-3121-3p hsa-miR-3123 hsa-miR-3130-3p hsa-miR-3133 hsa-miR-3143 hsa-miR-3163 hsa-miR-3164 hsa-miR-32-3p hsa-miR-320a-3p hsa-miR-320b hsa-miR-320c hsa-miR-320d hsa-miR-323a-3p hsa-miR-330-3p
hsa-miR-335-3p hsa-miR-338-3p hsa-miR-340-3p hsa-miR-34b-3p hsa-miR-363-3p hsa-miR-367-3p hsa-miR-374a-3p hsa-miR-374b-3p hsa-miR-376c-3p hsa-miR-410-3p hsa-miR-425-3p hsa-miR-4275 hsa-miR-4289 hsa-miR-429 hsa-miR-4311 hsa-miR-4317 hsa-miR-4320 hsa-miR-4429 hsa-miR-487a-3p hsa-miR-487b-3p hsa-miR-489-3p hsa-miR-493-3p hsa-miR-499a-3p hsa-miR-500a-3p hsa-miR-507
hsa-miR-513b-5p hsa-miR-520d-3p hsa-miR-524-3p hsa-miR-532-3p hsa-miR-543 hsa-miR-548a-3p hsa-miR-548a-5p hsa-miR-548c-3p hsa-miR-548e-3p hsa-miR-548f-3p hsa-miR-548k hsa-miR-548o-3p hsa-miR-548v hsa-miR-548x-3p hsa-miR-551b-3p hsa-miR-556-3p hsa-miR-557 hsa-miR-573 hsa-miR-582-3p hsa-miR-586 hsa-miR-589-3p hsa-miR-600 hsa-miR-605-5p hsa-miR-606 hsa-miR-616-3p
hsa-miR-656-3p hsa-miR-660-5p hsa-miR-664a-3p hsa-miR-9-3p hsa-miR-92a-1-5p hsa-miR-92b-3p hsa-miR-944
